microRNA set: PFKP
Species: Homo sapiens
Database: miEAA, NPInter mature

microRNAs (60):
hsa-miR-106a-3p, hsa-miR-106b-3p, hsa-miR-1324, hsa-miR-142-3p, hsa-miR-153-3p, hsa-miR-17-3p, hsa-miR-183-3p, hsa-miR-193b-3p, hsa-miR-200b-3p, hsa-miR-200c-3p, hsa-miR-2053, hsa-miR-20a-3p, hsa-miR-20b-3p, hsa-miR-217-5p, hsa-miR-29a-3p, hsa-miR-302a-3p, hsa-miR-302b-3p, hsa-miR-302c-3p, hsa-miR-302d-3p, hsa-miR-302e, hsa-miR-3116, hsa-miR-3151-5p, hsa-miR-3161, hsa-miR-3163, hsa-miR-3198,
hsa-miR-32-3p, hsa-miR-331-3p, hsa-miR-33a-3p, hsa-miR-369-3p, hsa-miR-372-3p, hsa-miR-373-3p, hsa-miR-4255, hsa-miR-4309, hsa-miR-448, hsa-miR-455-3p, hsa-miR-486-3p, hsa-miR-512-3p, hsa-miR-517-5p, hsa-miR-517b-3p, hsa-miR-517c-3p, hsa-miR-519a-3p, hsa-miR-519b-3p, hsa-miR-519c-3p, hsa-miR-519d-3p, hsa-miR-520a-3p, hsa-miR-520b-3p, hsa-miR-520c-3p, hsa-miR-520d-3p, hsa-miR-520e-3p, hsa-miR-520f-3p,
hsa-miR-526b-3p, hsa-miR-5590-3p, hsa-miR-577, hsa-miR-595, hsa-miR-615-3p, hsa-miR-628-3p, hsa-miR-767-3p, hsa-miR-92a-2-5p, hsa-miR-93-3p, hsa-miR-944
